Organism: Homo sapiens
Source: Enrichr library GO Biological Process 2026
Set type: genes annotated to a Gene Ontology biological process
Resource: http://www.geneontology.org/

Genes (54):
RBM24 NBAS SLIRP AXIN2 FUS NRDE2 TENT5A UPF3A UPF1 METTL14 PAIP1 EIF4ENIF1 ZAR1 ZC3H14 NOCT PKP1 ELAVL1 SYNCRIP DHX34 HNRNPAB A1CF SNW1 FXR1 MEIOC IGF2BP1
QKI PKP3 YBX1 TENT5B E2F1 SLC11A1 PNN CIRBP GDNF VIP PABPC1 LRPPRC HNRNPU FBLL1 FAM76B IREB2 UPF2 THRAP3 SNIP1 BCLAF1 DND1 TENT5D DHX9 CSDE1 TAF15
HNRNPD LARP1 TENT5C APOBEC1

Set: Negative Regulation of mRNA Catabolic Process (GO:1902373)
